SMNDC1 (Homo sapiens): relations recorded in curated interaction databases

SMNDC1 interacts with ABCF1 (BioGRID) [PMID 35831314]; ARHGEF19 (IntAct/BioGRID) [PMID 32203420]; ASXL2 (IntAct) [PMID 17353931]; ATG13 (BioGRID) [PMID 35271311]; ATG16L1 (BioGRID) [PMID 30196744]; BMI1 (IntAct) [PMID 34316702]; BNIP3L (HPRD) [PMID 12606722]; BRCA1 (BioGRID) [PMID 34591612]; BRD4 (BioGRID) [PMID 32416067]; CAPZA2 (BioGRID) [PMID 35831314]; CBX3 (BioGRID) [PMID 34079125]; CDK5RAP3 (IntAct/BioGRID) [PMID 17353931]; CHERP (BioGRID/HPRD) [PMID 12234937, 35831314]; CIT (BioGRID) [PMID 31586073]; CLUAP1 (BioGRID) [PMID 29615496]; COIL (BioGRID) [PMID 34079125]; CUL3 (IntAct/BioGRID) [PMID 21145461]; DCPS (BioGRID) [PMID 29478914]; DDRGK1 (BioGRID) [PMID 32807901]; DDX21 (IntAct/BioGRID) [PMID 17353931]; DDX46 (BioGRID) [PMID 35831314]; DDX50 (IntAct) [PMID 17353931]; DHX15 (BioGRID/HPRD) [PMID 12234937, 35831314]; DNAJB1 (BioGRID) [PMID 33957083]; DNAJC8 (HPRD) [PMID 12234937].
SMNDC1 interacts with ELAVL1 (BioGRID) [PMID 19322201]; EWSR1 (IntAct/BioGRID) [PMID 17353931, 24999758]; FDFT1 (IntAct/BioGRID) [PMID 17353931]; FZR1 (BioGRID) [PMID 33306668]; GNL3 (IntAct) [PMID 17353931]; GPATCH11 (BioGRID) [PMID 33961781]; H2BC10 (BioGRID) [PMID 34079125]; H2BC4 (BioGRID) [PMID 34079125]; H2BC6 (BioGRID) [PMID 34079125]; H2BC7 (BioGRID) [PMID 34079125]; H2BC8 (BioGRID) [PMID 34079125]; H3-4 (BioGRID) [PMID 21172665]; H4C1 (BioGRID) [PMID 30804502]; H4C11 (BioGRID) [PMID 30804502]; H4C12 (BioGRID) [PMID 30804502]; H4C13 (BioGRID) [PMID 30804502]; H4C14 (BioGRID) [PMID 30804502]; H4C15 (BioGRID) [PMID 30804502]; H4C16 (BioGRID) [PMID 30804502]; H4C2 (BioGRID) [PMID 30804502]; H4C3 (BioGRID) [PMID 30804502]; H4C4 (BioGRID) [PMID 30804502]; H4C5 (BioGRID) [PMID 30804502]; H4C6 (BioGRID) [PMID 30804502]; H4C8 (BioGRID) [PMID 30804502].
SMNDC1 interacts with H4C9 (BioGRID) [PMID 30804502]; HABP4 (BioGRID) [PMID 28695742]; HBS1L (HPRD) [PMID 12234937]; HDLBP (BioGRID) [PMID 36244648]; HMG20B (BioGRID) [PMID 35831314]; HSPD1 (BioGRID/HPRD) [PMID 12234937, 35831314]; IDE (BioGRID) [PMID 33961781]; IFITM3 (HPRD) [PMID 12234937]; IFT88 (IntAct) [PMID 17353931]; ITSN1 (IntAct) [PMID 17353931]; KIF23 (BioGRID) [PMID 26344197]; KPNB1 (IntAct/HPRD) [PMID 15494309]; LDHD (IntAct/BioGRID) [PMID 26496610]; LIN28A (IntAct) [PMID 34816099]; LMNA (IntAct/BioGRID) [PMID 29568061]; MAPKAPK2 (IntAct) [PMID 17353931]; MAPT (IntAct) [PMID 35063084]; MOV10 (BioGRID) [PMID 22658674]; MRM3 (IntAct/BioGRID) [PMID 17353931]; MYC (BioGRID) [PMID 35013218, 36424410]; MYCN (BioGRID) [PMID 35013218]; NAA35 (BioGRID) [PMID 33961781]; NCBP3 (IntAct) [PMID 26382858]; NCL (IntAct/BioGRID) [PMID 30021884]; NFATC2IP (BioGRID) [PMID 26344197].
SMNDC1 interacts with NFYA (BioGRID) [PMID 35831314]; NINL (IntAct) [PMID 17353931]; NRG1 (HPRD) [PMID 12234937]; PDCD7 (IntAct) [PMID 17353931]; PHB1 (BioGRID) [PMID 27025967]; PHF5A (BioGRID/HPRD) [PMID 12234937, 35831314]; PKMYT1 (HPRD) [PMID 12606722]; PLEKHA4 (BioGRID) [PMID 31091453]; POTEI (BioGRID) [PMID 33961781]; PPAN (IntAct/BioGRID) [PMID 17353931]; PREX1 (IntAct) [PMID 17353931]; PRP4K (BioGRID) [PMID 35271311]; PRPF19 (BioGRID) [PMID 34133714]; PRPF3 (IntAct/BioGRID) [PMID 22365833]; PUF60 (BioGRID) [PMID 35831314]; RACGAP1 (BioGRID) [PMID 26344197]; RAF1 (BioGRID) [PMID 36244648]; RBM17 (BioGRID/HPRD) [PMID 12234937, 35831314]; RBM39 (BioGRID) [PMID 28302793, 35271311]; RBM42 (BioGRID) [PMID 26344197]; RECQL4 (BioGRID) [PMID 29229926, 34921745]; RPA1 (BioGRID) [PMID 35831314]; RPL3 (IntAct/BioGRID) [PMID 17353931]; RPS6 (BioGRID) [PMID 34079125]; RRBP1 (BioGRID) [PMID 26344197].
SMNDC1 interacts with RRP1B (IntAct) [PMID 17353931]; RUVBL1 (IntAct/BioGRID) [PMID 17353931]; SELENOF (BioGRID) [PMID 35831314]; SERBP1 (BioGRID) [PMID 28695742]; SF3A1 (BioGRID/HPRD) [PMID 12234937, 33961781, 35271311, 35831314]; SF3A2 (IntAct/BioGRID/HPRD) [PMID 12234937, 17332742, 33961781, 35831314]; SF3A3 (IntAct/BioGRID) [PMID 17353931, 33961781, 35831314]; SF3B1 (IntAct/BioGRID/HPRD) [PMID 12234937, 17353931, 33961781, 35271311, 35831314]; SF3B2 (IntAct/BioGRID) [PMID 17353931, 33961781, 35831314]; SF3B3 (IntAct/BioGRID/HPRD) [PMID 12234937, 17353931, 35831314]; SF3B4 (IntAct/BioGRID/HPRD) [PMID 12234937, 17353931, 35831314]; SF3B5 (BioGRID/HPRD) [PMID 12234937, 22939629, 35831314]; SF3B6 (IntAct/BioGRID/HPRD) [PMID 12234937, 17353931, 35831314]; SND1 (BioGRID) [PMID 22939629]; SNRNP200 (BioGRID/HPRD) [PMID 11331595]; SNRPA (BioGRID) [PMID 35271311]; SNRPA1 (IntAct/BioGRID/HPRD) [PMID 12234937, 17353931, 35831314]; SNRPB (IntAct/BioGRID/HPRD) [PMID 12234937, 15494309, 35271311, 35831314]; SNRPB2 (BioGRID/HPRD) [PMID 12234937, 35831314]; SNRPC (BioGRID) [PMID 35271311]; SNRPD1 (BioGRID/HPRD) [PMID 12234937, 35831314]; SNRPD2 (BioGRID/HPRD) [PMID 12234937, 35831314]; SNRPD3 (BioGRID/HPRD) [PMID 12234937, 35831314]; SNRPE (BioGRID/HPRD) [PMID 12234937, 35831314]; SNRPF (BioGRID) [PMID 35271311].
SMNDC1 interacts with SNRPG (HPRD) [PMID 12234937]; SRSF1 (BioGRID/HPRD) [PMID 12234937, 35831314]; SWSAP1 (IntAct) [PMID 31665741]; TERF2IP (BioGRID) [PMID 34079125]; TNIP2 (BioGRID) [PMID 27609421]; TPT1 (HPRD) [PMID 15319436]; TRAP1 (HPRD) [PMID 12234937]; TRRAP (IntAct) [PMID 17353931]; TSR1 (IntAct/BioGRID) [PMID 17353931]; U2AF2 (BioGRID) [PMID 35831314]; U2SURP (BioGRID/HPRD) [PMID 12234937, 33961781, 35831314]; UBE2O (BioGRID) [PMID 36273042]; WWC3 (IntAct) [PMID 17353931]; ZC3H18 (BioGRID) [PMID 29298432]; ZNF330 (BioGRID) [PMID 34079125]; ZRANB1 (BioGRID) [PMID 35944360].
SMNDC1 is in a complex with ACIN1 (CORUM) [PMID 12226669]; ALYREF (CORUM) [PMID 12226669]; AQR (CORUM) [PMID 12226669]; BCAS2 (CORUM) [PMID 12226669]; BUD13 (CORUM) [PMID 12226669]; BUD31 (CORUM) [PMID 12226669]; CACTIN (CORUM) [PMID 12226669]; CD2BP2 (CORUM) [PMID 12226669]; CDC40 (CORUM) [PMID 12226669]; CDC5L (CORUM) [PMID 12226669]; CDK12 (CORUM) [PMID 12226669]; CFAP20 (CORUM) [PMID 12226669]; CHERP (CORUM) [PMID 12234937]; CIRBP (CORUM) [PMID 12226669]; CPSF6 (CORUM) [PMID 12226669]; CRNKL1 (CORUM) [PMID 12226669]; CTNNBL1 (CORUM) [PMID 12226669]; CWC15 (CORUM) [PMID 12226669]; CWC22 (CORUM) [PMID 12226669]; DDX17 (CORUM) [PMID 12226669]; DDX23 (CORUM) [PMID 12226669]; DDX39B (CORUM) [PMID 12226669]; DDX3X (CORUM) [PMID 12226669]; DDX41 (CORUM) [PMID 12226669]; DDX46 (CORUM) [PMID 12226669, 12234937].
SMNDC1 is in a complex with DDX5 (CORUM) [PMID 12226669]; DHX15 (CORUM) [PMID 12226669, 12234937]; DHX16 (CORUM) [PMID 12226669]; DHX38 (CORUM) [PMID 12226669]; DHX8 (CORUM) [PMID 12226669]; DHX9 (CORUM) [PMID 12226669]; DNAJC8 (CORUM) [PMID 12226669, 12234937]; EFTUD2 (CORUM) [PMID 12226669]; EIF4A3 (CORUM) [PMID 12226669]; ESS2 (CORUM) [PMID 12226669]; HMG20B (CORUM) [PMID 12234937]; HSPD1 (CORUM) [PMID 12234937]; HTATSF1 (CORUM) [PMID 12226669]; IGF2BP3 (CORUM) [PMID 12226669]; IK (CORUM) [PMID 12226669]; ISY1 (CORUM) [PMID 12226669]; LSM2 (CORUM) [PMID 12226669]; LSM3 (CORUM) [PMID 12226669]; LSM4 (CORUM) [PMID 12226669]; LSM6 (CORUM) [PMID 12226669]; LSM7 (CORUM) [PMID 12226669]; LUC7L3 (CORUM) [PMID 12226669]; MAGOH (CORUM) [PMID 12226669]; MFAP1 (CORUM) [PMID 12226669]; MOV10 (CORUM) [PMID 12226669].
SMNDC1 is in a complex with MTREX (CORUM) [PMID 12226669]; NCBP1 (CORUM) [PMID 12226669]; NCBP2 (CORUM) [PMID 12226669]; NUDT21 (CORUM) [PMID 12226669]; PABPC1 (CORUM) [PMID 12226669]; PAXBP1 (CORUM) [PMID 12226669]; PHF5A (CORUM) [PMID 12234937]; PLRG1 (CORUM) [PMID 12226669]; PPIE (CORUM) [PMID 12226669]; PPIH (CORUM) [PMID 12226669]; PPIL1 (CORUM) [PMID 12226669]; PPIL2 (CORUM) [PMID 12226669]; PPIL3 (CORUM) [PMID 12226669]; PPM1G (CORUM) [PMID 12226669]; PPWD1 (CORUM) [PMID 12226669]; PRP4K (CORUM) [PMID 12226669]; PRPF18 (CORUM) [PMID 12226669]; PRPF19 (CORUM) [PMID 12226669]; PRPF3 (CORUM) [PMID 12226669]; PRPF31 (CORUM) [PMID 12226669]; PRPF4 (CORUM) [PMID 12226669]; PRPF40A (CORUM) [PMID 12226669]; PRPF6 (CORUM) [PMID 12226669]; PRPF8 (CORUM) [PMID 12226669]; PUF60 (CORUM) [PMID 12226669, 12234937].
SMNDC1 is in a complex with RBM15 (CORUM) [PMID 12226669]; RBM17 (CORUM) [PMID 12226669, 12234937]; RBM22 (CORUM) [PMID 12226669]; RBM25 (CORUM) [PMID 12226669]; RBM39 (CORUM) [PMID 12226669]; RBM8A (CORUM) [PMID 12226669]; RNPS1 (CORUM) [PMID 12226669]; SART1 (CORUM) [PMID 12226669]; SF1 (CORUM) [PMID 12226669]; SF3A1 (CORUM) [PMID 12226669, 12234937]; SF3A2 (CORUM) [PMID 12226669, 12234937]; SF3A3 (CORUM) [PMID 12226669, 12234937]; SF3B1 (CORUM) [PMID 12226669, 12234937]; SF3B2 (CORUM) [PMID 12226669, 12234937]; SF3B3 (CORUM) [PMID 12226669, 12234937]; SF3B4 (CORUM) [PMID 12226669, 12234937]; SF3B5 (CORUM) [PMID 12234937]; SF3B6 (CORUM) [PMID 12226669, 12234937]; SLU7 (CORUM) [PMID 12226669]; SMU1 (CORUM) [PMID 12226669]; SNRNP200 (CORUM) [PMID 12226669]; SNRNP27 (CORUM) [PMID 12226669]; SNRNP40 (CORUM) [PMID 12226669]; SNRNP70 (CORUM) [PMID 12226669]; SNRPA (CORUM) [PMID 12226669].
SMNDC1 is in a complex with SNRPA1 (CORUM) [PMID 12226669, 12234937]; SNRPB (CORUM) [PMID 12226669, 12234937]; SNRPB2 (CORUM) [PMID 12226669, 12234937]; SNRPC (CORUM) [PMID 12226669]; SNRPD1 (CORUM) [PMID 12226669, 12234937]; SNRPD2 (CORUM) [PMID 12226669, 12234937]; SNRPD3 (CORUM) [PMID 12226669, 12234937]; SNRPE (CORUM) [PMID 12226669, 12234937]; SNRPF (CORUM) [PMID 12226669, 12234937]; SNRPG (CORUM) [PMID 12226669, 12234937]; SNU13 (CORUM) [PMID 12226669]; SNW1 (CORUM) [PMID 12226669]; SPEN (CORUM) [PMID 12226669]; SRRM1 (CORUM) [PMID 12226669]; SRRM2 (CORUM) [PMID 12226669]; SRRT (CORUM) [PMID 12226669]; SRSF1 (CORUM) [PMID 12226669, 12234937]; SRSF11 (CORUM) [PMID 12226669]; SRSF2 (CORUM) [PMID 12226669]; SRSF3 (CORUM) [PMID 12226669]; SRSF4 (CORUM) [PMID 12226669]; SRSF5 (CORUM) [PMID 12226669]; SRSF6 (CORUM) [PMID 12226669]; SRSF7 (CORUM) [PMID 12226669]; SRSF9 (CORUM) [PMID 12226669].
SMNDC1 is in a complex with SYF2 (CORUM) [PMID 12226669]; TCERG1 (CORUM) [PMID 12226669]; TFIP11 (CORUM) [PMID 12226669]; THOC1 (CORUM) [PMID 12226669]; THOC2 (CORUM) [PMID 12226669]; THOC3 (CORUM) [PMID 12226669]; THOC5 (CORUM) [PMID 12226669]; THOC6 (CORUM) [PMID 12226669]; THOC7 (CORUM) [PMID 12226669]; TRA2B (CORUM) [PMID 12226669]; TRAP1 (CORUM) [PMID 12234937]; TRIR (CORUM) [PMID 12226669]; TXNL4A (CORUM) [PMID 12226669]; U2AF1 (CORUM) [PMID 12226669, 12234937]; U2AF2 (CORUM) [PMID 12226669, 12234937]; U2SURP (CORUM) [PMID 12226669, 12234937]; USP39 (CORUM) [PMID 12226669]; VIRMA (CORUM) [PMID 12226669]; WBP11 (CORUM) [PMID 12226669]; WTAP (CORUM) [PMID 12226669]; XAB2 (CORUM) [PMID 12226669]; ZNF207 (CORUM) [PMID 12226669].